Regulator: Yy1 (YY1 transcription factor)
Organism: Mus musculus
Source: RegNetwork

Targets (924):
1110002L01Rik, 1110006O24Rik, 1110046J04Rik, 1700008J07Rik, 1700016H13Rik, 1700052K11Rik, 1700108J01Rik, 2310015A10Rik, 2810002D19Rik, 3110056K07Rik, 4732491K20Rik, 4833418N02Rik, 4930488L21Rik, 4930503L19Rik, 4930515G01Rik, 4930570G19Rik, 4930573O16Rik, 4931440J10Rik, 4933416E03Rik, 5031425E22Rik, 6820408C15Rik, 9130024F11Rik, 9530059O14Rik, 9930014A18Rik, A330009N23Rik,
A330023F24Rik, A730017L22Rik, A830009L08Rik, A930004D18Rik, Aamp, Aars1, Abi3, Abl2, Acot12, Acsl4, Actl6a, Actr1a, Actr3, Actr5, Actr8, Actrt3, Adamts4, Adk, Adora2b, Adra1b, Adra1d, Adrb1, Ago4, Agrp, AI854517,
Akap1, Akap3, Akirin2, Akt1, Akt1s1, Aldh7a1, Alg12, Alkbh5, Aloxe3, Amdhd2, Anapc7, Ankrd11, Ankrd2, Anp32a, Ap1b1, Ap1g1, Ap2a1, Ap3d1, Apip, Apoa2, Appbp2os, Arap1, Arcn1, Arf3, Arhgap36,
Arid2, Art1, Arv1, Atf6, Atg13, Atg9b, Atp5mc1, Atp5mc2, Atp5pb, Atp6v0d1, Atraid, B3galt4, B3galt6, Bap1, Bax, Baz1b, BC067068, Bcl2l1, Bcl2l2, Bmi1, Bop1, Bptf, Braf, Brca1, Brd1,
Brd3, Bscl2, Btf3, Bud13, Ca14, Cabp5, Cacna1h, Cacng5, Cand2, Capza1, Card19, Castor1, Catsperg1, Cbx2, Cbx4, Ccdc106, Ccdc107, Ccdc116, Ccdc138, Ccdc71, Ccnb1ip1, Ccnd1, Ccne1, Ccnl2, Cct6b,
Cdc34, Cdkl5, Cds2, Celf3, Celsr3, Cenpk, Cep135, Cfap119, Cfap184, Cgref1, Chaserr, Chchd10, Chd3, Chrd, Chtop, Ciapin1, Cib2, Ciita, Cilk1, Cimap1d, Clasrp, Cnksr3, Cnot2, Cnot3, Cnot6,
Cnpy4, Cntfr, Col16a1, Coro2a, Cox7b, Cpne1, Cpne9, Cpsf6, Crat, Crb3, Crip3, Crk, Cry1, Cse1l, Csn2, Csnk2a1, Ctcf, Ctdsp1, Ctf1, Ctnna2, Ctsk, Cyb5d2, Cyb5rl, D330023K18Rik, D430036J16Rik,
Dach1, Dach2, Dand5, Ddx49, Ddx6, Deaf1, Dennd3, Dexi, Dhx36, Diaph1, Dlg1, Dlg4, Dlx3, Dlx6, Dmd, Dnd1, Dnm1, Doc2g, Dock3, Dolk, Dqx1, Drap1, Drc3, Drc8, Drd5,
Dtl, Dync2i2, E130317F20Rik, Ebag9, Efnb3, Ehd3, Eif2b4, Eif4a1, Eif4g3, Emc9, Emsy, En1, Ensa, Ep300, Epc2, Epn2, Epop, Eri3, Evx1os, Exosc5, Ezh1, Ezh2, Fam187b, Fam193b, Fam229a,
Fam76b, Fancd2, Fancm, Fau, Fbll1, Fbxl17, Fbxl8, Fen1, Fgf5, Fhit, Fip1l1, Flt1, Fos, Foxe1, Foxl2os, Foxp3, Fras1, Frs3, Furin, Fut7, Fzd10, G630025P09Rik, G6pc3, Gal3st3, Ganc,
Gapdh, Gbf1, Gbx2, Gdf10, Gfra3, Ggnbp1, Ggps1, Git2, Glg1, Glipr1, Glis2, Glp2r, Gm10684, Gm11529, Gm11762, Gm12191, Gm12992, Gm13031, Gm15545, Gm16793, Gm4371, Gm5148, Gm7367, Gon4l, Gpbp1l1,
Gpr137, Gpr27, Grcc10, Grid2ip, Grik5, Grk1, Gse1, Gtf2e1, Gtf2i, Gtf3c2, Gucy2e, H2-DMa, Hacd4, Haghl, Hapstr1, Hars2, Hdac1, Hdac2, Helq, Hes5, Hif1a, Hipk2, Hnrnpc, Hnrnpd, Hnrnpk,
Hoxa10, Hoxa11, Hoxa5, Hoxb6, Hoxc12, Hoxc13, Hoxd11, Hoxd13, Hoxd4, Hspa5, Idh3g, Igfbp5, Il4, Ina, Inha, Ino80, Ino80e, Inpp5k, Ints6, Ist1, Itih2, Iws1, Jade2, Jrkl, Kansl1,
Kash5, Kbtbd8, Kcnab3, Kcnn3, Kif1b, Kif20a, Kirrel2, Klhdc3, Klhl21, Klhl28, Klhl29, Kmt2e, Kntc1, Krcc1, Krtap13-1, Larp7, Lat, Lgals1, Lgi4, Lhx6, Llgl2, Lncbate10, Lrfn5, Lrrtm3, Lsm1,
Lsm14a, Ltb4r1, Ltb4r2, Luc7l3, Madd, Map2k3, Map3k11, Map4k5, Mapk8ip3, Marcks, Mars1, Mast4, Matr3, Mcrs1, Mdfic, Med24, Med25, Mfng, Mgat4b, Mgme1, Mgp, Mib1, Mindy3, Mip, Mir1198,
Mir125b-2, Mir146b, Mir148b, Mir17, Mir17hg, Mir18, Mir1893, Mir1900, Mir1906-1, Mir1907, Mir1934, Mir1946a, Mir1951, Mir195a, Mir1965, Mir1971, Mir19a, Mir19b-1, Mir20a, Mir2137, Mir26b, Mir3085, Mir3094, Mir3101, Mir320,
Mir351, Mir3967, Mir421, Mir450-1, Mir450-2, Mir450b, Mir467f, Mir483, Mir484, Mir497, Mir5046, Mir5108, Mir5118, Mir5121, Mir5123, Mir5125, Mir5135, Mir542, Mir5709, Mir6351, Mir6366, Mir6373, Mir6389, Mir6390, Mir6391,
Mir6397, Mir6401, Mir6405, Mir6409, Mir6538, Mir6539, Mir6541, Mir669g, Mir669j, Mir669n, Mir691, Mir705, Mir707, Mir713, Mir759, Mir762, Mir767, Mir92-1, Mir99a, Mirlet7c-1, Mks1, Mmd2, Mmgt2, mmu-let-7c-1-3p, mmu-let-7c-5p,
mmu-miR-101b-3p, mmu-miR-101b-5p, mmu-miR-125b-2-3p, mmu-miR-125b-5p, mmu-miR-128-1-5p, mmu-miR-128-3p, mmu-miR-142-3p, mmu-miR-142-5p, mmu-miR-146b-3p, mmu-miR-146b-5p, mmu-miR-148b-3p, mmu-miR-148b-5p, mmu-miR-15a-3p, mmu-miR-15a-5p, mmu-miR-16-1-3p, mmu-miR-16-5p, mmu-miR-17-3p, mmu-miR-17-5p, mmu-miR-181b-2-3p, mmu-miR-181b-5p, mmu-miR-18a-3p, mmu-miR-18a-5p, mmu-miR-190a-3p, mmu-miR-1934-3p, mmu-miR-1934-5p,
mmu-miR-195a-3p, mmu-miR-195a-5p, mmu-miR-1965, mmu-miR-199a-3p, mmu-miR-199a-5p, mmu-miR-19a-3p, mmu-miR-19a-5p, mmu-miR-19b-1-5p, mmu-miR-19b-3p, mmu-miR-1b-3p, mmu-miR-1b-5p, mmu-miR-20a-3p, mmu-miR-20a-5p, mmu-miR-218-2-3p, mmu-miR-218-5p, mmu-miR-23a-3p, mmu-miR-23a-5p, mmu-miR-24-2-5p, mmu-miR-24-3p, mmu-miR-26b-3p, mmu-miR-26b-5p, mmu-miR-27a-3p, mmu-miR-27a-5p, mmu-miR-297a-5p, mmu-miR-300-3p,
mmu-miR-300-5p, mmu-miR-301a-3p, mmu-miR-301a-5p, mmu-miR-3084-3p, mmu-miR-3084-5p, mmu-miR-3085-3p, mmu-miR-3085-5p, mmu-miR-3094-3p, mmu-miR-3094-5p, mmu-miR-3101-3p, mmu-miR-3101-5p, mmu-miR-3107-3p, mmu-miR-3107-5p, mmu-miR-320-3p, mmu-miR-320-5p, mmu-miR-344d-1-5p, mmu-miR-344d-2-5p, mmu-miR-344d-3-5p, mmu-miR-344d-3p, mmu-miR-344f-3p, mmu-miR-344f-5p, mmu-miR-3471, mmu-miR-351-3p, mmu-miR-351-5p, mmu-miR-362-3p,
mmu-miR-362-5p, mmu-miR-374c-3p, mmu-miR-374c-5p, mmu-miR-376a-3p, mmu-miR-376a-5p, mmu-miR-376b-3p, mmu-miR-376b-5p, mmu-miR-376c-3p, mmu-miR-376c-5p, mmu-miR-381-3p, mmu-miR-381-5p, mmu-miR-450a-1-3p, mmu-miR-450a-2-3p, mmu-miR-450a-5p, mmu-miR-450b-3p, mmu-miR-450b-5p, mmu-miR-466b-3p, mmu-miR-466b-5p, mmu-miR-466c-3p, mmu-miR-466c-5p, mmu-miR-466e-3p, mmu-miR-466e-5p, mmu-miR-467a-3p, mmu-miR-467a-5p, mmu-miR-467b-3p,
mmu-miR-467b-5p, mmu-miR-483-3p, mmu-miR-483-5p, mmu-miR-487b-3p, mmu-miR-487b-5p, mmu-miR-497-3p, mmu-miR-497-5p, mmu-miR-504-3p, mmu-miR-504-5p, mmu-miR-511-3p, mmu-miR-511-5p, mmu-miR-5129-3p, mmu-miR-5129-5p, mmu-miR-539-3p, mmu-miR-539-5p, mmu-miR-542-3p, mmu-miR-542-5p, mmu-miR-544-3p, mmu-miR-544-5p, mmu-miR-5615-3p, mmu-miR-5615-5p, mmu-miR-5623-3p, mmu-miR-5623-5p, mmu-miR-654-3p, mmu-miR-654-5p,
mmu-miR-669a-3p, mmu-miR-669a-5p, mmu-miR-676-3p, mmu-miR-676-5p, mmu-miR-677-3p, mmu-miR-677-5p, mmu-miR-692, mmu-miR-92a-1-5p, mmu-miR-92a-3p, mmu-miR-99a-3p, mmu-miR-99a-5p, Mpz, Mrgpre, Mrpl47, Mrps15, Mrps18a, Mrtfa, Msra, Msx2, Mtag2, Mtfp1, Mthfr, Mtor, Mus81, Mutyh,
Myh11, Myt1, Naca, Nadk, Nasp, Nat8l, Ncbp2, Ncdn, Nde1, Ndufa6, Ndufaf7, Necab2, Nedd8, Neu1, Neurog2, Nfkbil1, Nfrkb, Nfyb, Nfyc, Nhlrc1, Nnat, Nol3, Notch3, Noto, Noxo1,
Npm1, Nprl2, Ntf3, Nutf2, Nutf2-ps1, Oaz2, Odad3, Ogfod1, Oprl1, Or13j1, Or4f14b, Or51a5, Or52k2, Or52m2, Or56a5, Osm, Pabpn1, Pan3, Papola, Papolb, Papolg, Pask, Pcbp1, Pcbp4, Pcdh7,
Pcdhgb7, Pcf11, Pcgf1, Pcgf6, Pcnt, Pdf, Pdxk, Pdzd7, Pfn3, Phc1, Phc2, Phc3, Pias3, Pigp, Pitx2, Plekhf2, Plin4, Plxnc1, Pnrc2, Polk, Poll, Polr1a, Pou2af1, Pou2f3, Pou5f1,
Ppcdc, Ppia, Ppp1r21, Ppp2ca, Ppp2r2a, Ppp2r2b, Ppp4r1l-ps, Ppp4r2, Prickle3, Prkar2b, Prm1, Prm2, Prmt1, Prpf38b, Prrc2a, Prrc2c, Prrt4, Prss8, Psca, Psmb1, Psmb3, Ptbp2, Ptcd2, Ptges3l, Ptgr3,
Ptgs2, Ptma, Ptms, Ptprcap, Ptprm, Pum1, Pyy, Rab1, Rab10, Rab1b, Rab22a, Rab2a, Rab4b, Rab5c, Rabgap1, Rad21, Rad51d, Ran, Rapgefl1, Raph1, Rasgrf1, Rasgrp2, Rassf5, Rbbp4, Rbbp7,
Rbm10, Rbm12, Rbm26, Rbm5, Rcor2, Rer1, Rgl2, Rims2, Ring1, Rita1, Rnf167, Rnf2, Rnf5, Rpain, Rpl27, Rpl30, Rpl35a, Rpl36, Rpl3l, Rpl8, Rpp25l, Rprml, Rps10, Rps11, Rps18,
Rps27a, Rps28, Rps6ka3, Rras, Rsbn1, Rtn2, Ruvbl1, Rybp, Saa2, Sapcd1, Scx, Selenos, Sema7a, Septin2, Septin7, Septin8, Serbp1, Serp1, Sesn1, Set, Setd6, Sf1, Sf3a1, Sf3b3, Sfmbt2,
Sgtb, Sh3d19, Shh, Shroom1, Siah2, Sin3a, Six1, Slc16a13, Slc18a1, Slc22a20, Slc25a41, Slc2a12, Slc2a4rg-ps, Slc4a9, Smad4, Smarca4, Smarcd3, Smim18, Snap25, Snora15, Snora41, Snord32a, Snord33, Snord34, Snord35a,
Snord35b, Snu13, Sorbs3, Sox14, Sp3, Speg, Spem1, Spem2, Sphk2, Sprtn, Srcin1, Srf, Srr, Srsf2, Srsf3, Stk35os1, Strn3, Sufu, Sugp1, Suz12, Sympk, Syn1, Syncrip, Syt6, Syvn1,
Taar3, Taar5, Taf15, Tax1bp3, Tbp, Tcap, Tceanc2, Tcf4, Tcirg1, Tepsin, Tfap4, Tgfb1, Thap1, Tia1, Tk1, Tlk1, Tmem121b, Tmem131, Tmem178, Tmem18, Tmem256, Tmem86a, Tmtc4, Tnfrsf10b, Tnnc1,
Top3a, Tor1aip2, Tpgs2, Tpp1, Tra2b, Trerf1, Trim27, Trip12, Trir, Trmt2a, Trpc2, Trps1, Tsc1, Tsku, Tssk1, Tti1, Tubb4b, Tug1, Uba1, Ubald2, Ube2q2, Ube2r2, Ube3c, Ubtf, Ubxn4,
Uchl5, Unc119b, Unc45b, Usf2, Usp47, Vezf1, Vmac, Vps72, Wasl, Wbp11, Wdr13, Wfdc3, Xkr6, Xrra1, Yes1, Yipf3, Yod1, Ywhae, Yy1, Zbed6, Zbtb20, Zbtb35, Zc3h11a, Zc3h4, Zdhhc15,
Zdhhc7, Zeb2, Zfat, Zfp185, Zfp207, Zfp280c, Zfp383, Zfp385a, Zfp42, Zfp428, Zfp518b, Zfp608, Zfp644, Zfp672, Zfp688, Zfp689, Zfp696, Zfx, Zglp1, Zhx2, Zic2, Zic3, Znhit2, Zzz3
